# phosphatidylinositol transfer activity (GO:0008526)

Organism: Mus musculus
Source: miEAA, GO Annotations indirect mature

microRNAs (31):
mmu-miR-1195, mmu-miR-1199-5p, mmu-miR-136-5p, mmu-miR-15a-5p, mmu-miR-17-5p, mmu-miR-181a-5p, mmu-miR-181b-5p, mmu-miR-1896, mmu-miR-1b-5p, mmu-miR-26a-5p, mmu-miR-297b-3p, mmu-miR-3089-5p, mmu-miR-30e-5p, mmu-miR-34b-5p, mmu-miR-466a-3p, mmu-miR-466b-3p, mmu-miR-466c-3p, mmu-miR-466d-3p, mmu-miR-466e-3p, mmu-miR-466f-3p, mmu-miR-466m-3p, mmu-miR-466o-3p, mmu-miR-466p-3p, mmu-miR-467f, mmu-miR-467g,
mmu-miR-490-3p, mmu-miR-5098, mmu-miR-5135, mmu-miR-669f-3p, mmu-miR-703, mmu-miR-9-5p
